# FOSL2 (FOS like 2, AP-1 transcription factor subunit)

Organism: Homo sapiens
Source: ChEA3 tissue library, liver
Content: genes co-expressed with the factor in samples of this tissue

Co-expressed genes (300):
KDM6B PLEKHG2 ANKLE2 DENND5A DENND3 KLC1 ADAM17 SBNO2 CHD3 NFKBID ARHGEF7 MSI2 KLF4 UBR4 CHD2 ELF4 CCNG2 NFKB2 PGS1 METRNL KDM5C NBEAL2 TLE3 ASTL DDX3X
KDM5B SFPQ ARIH1 ZBTB4 ZNF827 PPP4R1L THBD MICAL1 ZNF532 HIVEP2 HSPH1 USP36 ASXL1 MEX3C YBX3 EFNB2 RIMKLB PRRC2B ITPRIP AMPD3 SPAG9 CRISPLD2 ESYT2 MYO9B MACF1
RERE MORF4L2 HDAC7 PACS1 MANBA SYNGAP1 CSNK1D IGF1R RAP1GAP2 ATP2C1 RELT PXN MARK2P6 SEMA4A RCOR1 MAP7D1 NFKB1 GLS DNAJA4 ADGRF4 SUCO TRIP10 MIDN FOXJ3 AGPAT4
MNMIP1 WWC3 SLC6A6 PTPRE CHORDC1 C22orf23 SACK1B IL1A SETD5 GTPBP1 ETV3 ITGAV ROR2 CTNNB1 PRDM1 OXSR1 JDP2 HNRNPH1 PFKFB3 ILF3 BRD2 STAB1 OTUD3 SSH1 CACHD1
JOSD1 TCP11L1 ENTPD4 TANC2 JMJD1C CCDC93 ELL ITPKB CDK16 MB21D2 PLEKHM1P1 ZDHHC7 SOCS3 MACROH2A1 RIPOR1 NPAP1P6 TNFAIP3 DNAJB6 HSP90AA1 SMG1 SLC25A36 DSC2 REL CSNK1E CSRNP2
ZC3H12A PPP2R3A YTHDC1 SRRM2 INPPL1 AP5B1 NPC1 YEATS2 PHKA1 MAML2 NUP98 FUS COL5A1 FCHSD1 TBKBP1 TFE3 GOT2P1 CITED2 TSPYL3 TSC22D2 PRMT2IP TMEM43 TLNRD1 RAB11FIP5 NLGN3
FBRS PIEZO1 MED26 NRCAM CEP295NL REM2 TCF4 ARID1B RHOBTB2 OTUD1 GNAS GCNT1 ADAMTS6 UBR5 MICALL1 HNRNPA2B1 LLGL1 LRRC1 BAG3 LHFPL2 JUN FMNL1 PLXNA3 DAGLB MMP16
TP53BP1 NFATC1 IGSF3 LATS2 ITPR1 GPATCH2L FOSB TBC1D10B PRDM4 LIMK2 SEMA3C PLK3 ATP2B1 SLC38A1 MARK3P3 FBXO11 ATP2B4 UBA1 ARHGEF18 NHS RCC2 SLC26A2 ALOX15B TENT5B MXD1
TRPM6 SRGAP2 TRIO GPR132 PLEKHM2 GJA1 SMAD7 VANGL2 HK2 AHDC1 CIB2 B3GNT8 MARCKS FAM219A RGL4 MPZL1 TGFB1 NOTCH1 P3H2 ABL1 SIN3B ADM MAPKBP1 SAMD4B KSR1
HIF3A BAZ2A CCN1 IGF2BP2 DYNC1H1 STAB2 PTGES USP11 ITPKC KLF5 SRC MIDEAS SMG1P1 SLC9A1 NLRP3 ZSWIM4 NR4A1 SPTAN1 HS6ST3 SH2B2 PITPNM1 SLC43A2 ANKRD11 GPR173 PPP1R3D
FGD1 BLOC1S6 SIPA1L1 MAPK8IP3 PTPN1 HSPG2 ICAM1 SMG1P3 PLPPR3 GOLGA3 RALGAPB FAM193A DLG4 GOLGA8A SH3PXD2B POFUT2 DOT1L MED13L SLC24A1 VGLL3 RP11-39E3.4 GBF1 HNRNPA0 VASP HMGXB3
SMG6 PTGS2 SI RAB3D RAG1 COL4A5 CAMSAP2 BCORL1 RNF224 LYPD3 SPIN1 ADAMTSL5 LRRC41 CDKN2B AP000769.1 RNF145 CMTM4 OLFML3 NLGN2 CSF3R SON ZDBF2 AHNAK TES ATXN2L
